Organism: Caenorhabditis elegans
Source: WormEnrichr library GO Biological Process AutoRIF Predicted zscore
Set type: genes predicted for the term from their co-expression with genes already linked to it

Genes (200):
twk-8 sma-10 dsc-4 mrp-1 mca-3 pat-12 ifp-1 T12D8.9 alp-1 F49E2.2 gon-2 ncx-1 smp-2 saeg-1 catp-1 math-26 lec-3 got-1.2 kcc-2 fln-2 pcp-1 scav-1 srlf-32 vha-5 gei-1
ifb-1 oac-46 nep-22 F54D1.6 mup-2 ccch-1 egl-15 nkb-1 kin-2 tmem-24 F46G10.2 F07A11.4 tyr-1 trak-1 nep-17 unc-15 lev-11 unc-82 Y45F10B.13 catp-7 nhr-14 vha-6 egl-8 vha-20 srr-4
nep-2 tpa-1 mua-6 rskn-2 kin-36 jph-1 clh-1 egl-44 egl-19 ctsa-2 pat-2 hir-1 myo-2 kola-1 kvs-5 act-5 par-1 vha-11 deb-1 sma-5 ketn-1 emb-9 pept-1 ncr-1 best-14
B0303.11 hpo-34 nhx-2 T23E7.2 bam-2 ptr-14 mlc-1 lim-9 nhx-4 zyx-1 C23H3.2 mct-4 ifbp-1 gtl-1 K02F3.2 dec-7 F13D2.1 ncx-2 glt-1 C18B2.5 tep-1 mans-2 fbl-1 T08B1.1 K09A9.6
fdgt-1 acs-5 nhl-1 fut-8 pes-7 ifb-2 Y54F10AM.8 T13H5.1 ifa-1 klf-1 mup-4 mca-2 inx-13 cpna-1 F22E12.1 myo-3 azin-1 dlk-1 W05F2.4 T19D12.1 inx-5 nkb-3 soc-2 ifc-2 C14A4.12
tps-1 ptr-21 pgp-3 pitp-1 F35H10.10 R07E3.1 tax-6 Y32F6A.4 ampd-1 sem-4 ace-2 F47G3.1 ZC190.4 F35B12.9 K11D9.3 ifo-1 nrfl-1 kin-29 zipt-13 F55H12.3 hif-1 AC3.5 haf-4 unc-36 acs-17
haf-9 fbxl-4 eps-8 T23F2.2 T21B6.3 aqp-7 itx-1 adt-2 snf-3 tni-4 cah-4 csq-1 mlk-1 alh-3 M04C3.1 maph-1.1 alh-8 gyg-1 R09H10.5 camt-1 vha-16 klp-4 F46H5.7 plc-1 dnbp-1
F21D5.3 F41C3.2 let-805 acy-3 bar-1 Y43E12A.2 atgp-1 kcc-1 eat-6 gdh-1 ipgm-1 mct-3 vha-15 lfe-2 ceh-18 vha-12 blmp-1 F09B12.3 unc-52 ifd-1 wdr-62 F43B10.1 ctsa-3.1 unc-43 C34F6.10

Set: water homeostasis (GO:0030104)
